Progressive myoclonic epilepsy type 9
Homo sapiens, Orphanet rare diseases and associated genes

A rare, genetic, neurological disorder characterized by childhood-onset severe myoclonic and tonic-clonic seizures and early-onset ataxia leading to severe gait disturbances associated with normal to slightly diminished cognition. Scoliosis, diffuse muscle atrophy and subcutaneous fat loss, as well as developmental delay, may be associated. Brain MRI may reveal complete agenesis of the corpus callosum, ventriculomegaly, interhemispheric cysts, and simplified gyration (frontally).

Identifier: ORPHA:457265
Parent terms: is a Progressive myoclonic epilepsy

Associated genes (1):
- LMNB2 (lamin B2): disease-causing germline mutation(s), PMID:25954030
